Signature: MultipleMyeloma_Gutierrez10_12genes
Species: Homo sapiens
Database: GeneSigDB
Description: Table 3 Potential microRNA (miRNA)?mRNA interactions deregulated in the multiple myeloma (MM) with immunoglobulin heavy-chain gene (IGH) translocations *All the target genes were upregulated in the gene expression analysis  except miR-1 and miR-449 target genes which were downregulated. **Prediction score.
Tissue: Multiple Myeloma
Study organism: Human
Platform: Affy HuGene 1_0 st v1
Source paper: PMID 20054351, Table31

Genes (12):
FNDC3B, IRAK1, GPD2, MAP3K11, TAGLN2, FUT8, RASSF5, TFAP2C, ARID3B, PELI2, GLCCI1, ASH2L
